Gene list: 5'-3' exodeoxyribonuclease activity (GO:0035312)
Species: Saccharomyces cerevisiae
Database: YeastEnrichr library GO Molecular Function 2018
Set type: genes annotated to a Gene Ontology molecular function

Genes (9):
- DIN7 (exodeoxyribonuclease DIN7)
- EXO1 (Rad2 family nuclease EXO1)
- EXO5 (Exo5p)
- HNT3 (DNA 5'-adenosine monophosphate hydrolase)
- MKT1 (Mkt1p)
- PSO2 (DNA cross-link repair protein PSO2)
- RAD27 (multifunctional nuclease RAD27)
- TRM2 (tRNA (uracil(54)-C(5))-methyltransferase)
- YEN1 (crossover junction endodeoxyribonuclease)
